# GDP-mannose pyrophosphorylase complex

Organism: Mus musculus
Source: Gene Ontology annotations
Aspect: cellular component
Evidence codes: IEA electronic annotation; ISO sequence orthology; ISS sequence or structural similarity

A protein complex capable of catalyzing the reaction of GTP and mannose-1-phosphate to form GDP-mannose. The complex is a homodimer in most bacteria and a heterodimer in most eukaryotes. In humans, it is composed of a catalytic beta subunit (GMPPB) and a regulatory alpha subunit (GMPPA).

Genes annotated directly (2):
- Gmppa (GDP-mannose pyrophosphorylase A): part of, ISS; IEA; ISO
- Gmppb (GDP-mannose pyrophosphorylase B): part of, ISS; IEA; ISO

Identifier: GO:0120508
Synonyms: GMPPA-GMPPB complex
Parent terms: is a transferase complex, transferring phosphorus-containing groups
